Organism: Homo sapiens
Source: Harmonizome dataset GWASdb SNP-Disease Associations
Set type: disease
Association: gene-disease associations by manual GWAS curation
Measurement: genetic association by data aggregation from genome-wide association and other genetic association studies

Genes (1):
PLCL1

Gene list: dermatomyositis
A myositis and is_a dermatitis that results_in inflammation located_in muscle and located_in skin. The disease may result from either a viral infection or an autoimmune reaction.. A subacute or chronic inflammatory disease of muscle and skin, marked by proximal muscle weakness and a characteristic skin rash. The illness occurs with approximately equal frequency in children and adults. The skin lesions usually take the form of a purplish rash (or less often an exfoliative dermatitis) involving the nose, cheeks, forehead, upper trunk, and arms. The disease is associated with a complement mediated intramuscular microangiopathy, leading to loss of capillaries, muscle ischemia, muscle-fiber necrosis, and perifascicular atrophy. The childhood form of this disease tends to evolve into a systemic vasculitis. Dermatomyositis may occur in association with malignant neoplasms. (From Adams et al., Principles of Neurology, 6th ed, pp1405-6) (Experimental Factor Ontology, EFO_0000398)
Link: http://jjwanglab.org/gwasdb/gwasdb2/gwasdb2/go_trait/DOID:10223
